Organism: Gallus gallus
Source: miEAA, miRBase Family precursor

microRNAs (2):
- gga-mir-1756a
- gga-mir-1756b

microRNA set: mir-1756
